GO term: succinate transmembrane transport
Species: Xenopus tropicalis
Database: Gene Ontology annotations
Description: The process in which succinate is transported across a membrane.
Identifier: GO:0071422
Synonyms: succinate membrane transport; transmembrane succinate transport
Parent terms: is a succinate transport; is a carboxylic acid transmembrane transport
Aspect: biological process
Evidence codes: IBA biological aspect of ancestor

Genes annotated directly (3):
- cd151 (CD151 molecule (Raph blood group)): involved in, IBA
- slc13a2 (solute carrier family 13 member 2): involved in, IBA
- slc13a3 (solute carrier family 13 (sodium-dependent dicarboxylate transporter), member 3): involved in, IBA
